Organism: Homo sapiens
Source: miEAA, GO Annotations indirect mature

microRNAs (201):
hsa-miR-6809-5p, hsa-miR-371a-5p, hsa-miR-124-3p, hsa-miR-6836-3p, hsa-miR-302f, hsa-miR-5698, hsa-miR-6754-5p, hsa-miR-197-3p, hsa-miR-4491, hsa-miR-186-3p, hsa-miR-7156-3p, hsa-miR-384, hsa-miR-3125, hsa-miR-526b-5p, hsa-miR-2681-3p, hsa-miR-383-5p, hsa-miR-4453, hsa-miR-5011-5p, hsa-miR-4430, hsa-miR-6077, hsa-miR-5571-3p, hsa-miR-3920, hsa-miR-6499-3p, hsa-miR-7845-5p, hsa-miR-7154-5p,
hsa-miR-373-5p, hsa-miR-490-5p, hsa-miR-6771-3p, hsa-miR-3163, hsa-miR-3611, hsa-miR-3944-5p, hsa-miR-3124-3p, hsa-miR-7-5p, hsa-miR-616-5p, hsa-miR-26b-5p, hsa-miR-4646-3p, hsa-miR-371b-5p, hsa-miR-5001-3p, hsa-miR-6848-3p, hsa-miR-4693-5p, hsa-miR-5191, hsa-miR-4423-5p, hsa-miR-4642, hsa-miR-4633-5p, hsa-miR-7975, hsa-miR-3682-5p, hsa-miR-3663-5p, hsa-miR-4433b-5p, hsa-miR-613, hsa-miR-1206,
hsa-miR-122-5p, hsa-miR-3685, hsa-miR-4270, hsa-miR-506-5p, hsa-miR-29a-5p, hsa-miR-4441, hsa-miR-4534, hsa-miR-7849-3p, hsa-miR-548s, hsa-miR-1265, hsa-miR-4289, hsa-miR-6843-3p, hsa-miR-638, hsa-miR-6509-5p, hsa-miR-224-5p, hsa-miR-644a, hsa-miR-96-3p, hsa-miR-4778-5p, hsa-miR-885-5p, hsa-miR-8060, hsa-miR-26a-2-3p, hsa-miR-3914, hsa-miR-4690-3p, hsa-miR-6829-3p, hsa-miR-3134,
hsa-miR-135b-3p, hsa-miR-372-5p, hsa-miR-1-3p, hsa-miR-5193, hsa-miR-875-3p, hsa-miR-4302, hsa-miR-3617-5p, hsa-miR-6861-5p, hsa-miR-4318, hsa-miR-3187-3p, hsa-miR-6131, hsa-miR-4727-5p, hsa-miR-339-5p, hsa-miR-3977, hsa-miR-491-3p, hsa-miR-450b-3p, hsa-miR-195-3p, hsa-miR-181b-2-3p, hsa-miR-181b-3p, hsa-miR-4531, hsa-miR-5681b, hsa-miR-24-3p, hsa-miR-3916, hsa-miR-1252-5p, hsa-miR-6876-5p,
hsa-miR-190a-3p, hsa-miR-4266, hsa-miR-653-3p, hsa-miR-4657, hsa-miR-4735-5p, hsa-miR-4752, hsa-miR-744-3p, hsa-miR-143-5p, hsa-miR-6833-5p, hsa-miR-3652, hsa-miR-892a, hsa-miR-624-3p, hsa-miR-6501-5p, hsa-miR-3662, hsa-miR-5009-3p, hsa-miR-597-3p, hsa-miR-335-5p, hsa-miR-513b-5p, hsa-miR-8082, hsa-miR-891a-3p, hsa-miR-367-5p, hsa-miR-4435, hsa-miR-4680-5p, hsa-miR-6760-3p, hsa-miR-4436a,
hsa-miR-382-3p, hsa-miR-548as-3p, hsa-miR-4529-5p, hsa-miR-4802-3p, hsa-miR-16-2-3p, hsa-miR-26a-1-3p, hsa-miR-3688-5p, hsa-miR-130b-5p, hsa-miR-6791-3p, hsa-miR-1267, hsa-miR-6787-3p, hsa-miR-493-5p, hsa-miR-410-3p, hsa-miR-331-5p, hsa-miR-3668, hsa-miR-548e-5p, hsa-miR-5580-3p, hsa-miR-4755-3p, hsa-miR-3121-5p, hsa-miR-4420, hsa-miR-504-3p, hsa-miR-513c-5p, hsa-miR-6859-5p, hsa-miR-5703, hsa-miR-4781-3p,
hsa-miR-514b-5p, hsa-miR-17-5p, hsa-miR-539-5p, hsa-miR-1272, hsa-miR-1257, hsa-miR-4516, hsa-miR-5000-3p, hsa-miR-8083, hsa-miR-676-3p, hsa-miR-4538, hsa-miR-7847-3p, hsa-miR-3159, hsa-miR-6818-3p, hsa-miR-191-5p, hsa-miR-5685, hsa-miR-4764-5p, hsa-miR-4678, hsa-miR-6516-3p, hsa-miR-4716-5p, hsa-miR-769-3p, hsa-miR-670-3p, hsa-miR-1208, hsa-miR-6738-3p, hsa-miR-7852-3p, hsa-miR-6812-3p,
hsa-miR-340-5p, hsa-miR-6888-5p, hsa-miR-211-3p, hsa-miR-4713-3p, hsa-miR-3192-3p, hsa-miR-6757-5p, hsa-miR-1287-5p, hsa-miR-4762-3p, hsa-miR-4476, hsa-miR-588, hsa-miR-4434, hsa-miR-4282, hsa-miR-1277-5p, hsa-miR-641, hsa-miR-6778-3p, hsa-miR-4643, hsa-miR-4701-5p, hsa-miR-3674, hsa-miR-3190-3p, hsa-miR-6847-3p, hsa-miR-206, hsa-miR-3622b-5p, hsa-miR-544a, hsa-miR-1253, hsa-miR-532-5p,
hsa-miR-3135b

microRNA set: thyroid hormone metabolic process (GO:0042403)
